# Aceruloplasminemia

Organism: Homo sapiens
Source: Enrichr library Rare Diseases AutoRIF ARCHS4 Predictions
Set type: genes associated with a disease
Resource: https://amp.pharm.mssm.edu/geneshot/

Genes (200):
A1CF, A2M, ABCB4, ABCC6, ABCG8, ACAA1, ACADVL, ACSM5, ADH1A, ADH4, ADH6, AFM, AGFG2, AGT, AGXT, AHSG, AKR1C4, ALB, ALDH4A1, AMBP, AMDHD1, ANG, ANGPTL3, AOX1, APCS,
APOA5, APOC1, APOC2, APOC3, APOC4-APOC2, APOF, APOH, ARG1, ARHGEF10L, ASGR1, ASGR2, ASL, ATG9A, ATRN, BAAT, BHMT2, C1RL, C2, C2orf72, C3, C3P1, C4A, C4B, C4BPA, C5,
C8A, C8B, C9, CERS2, CFB, CFH, CFHR2, CFHR3, CFHR4, CFHR5, CFI, CPB2, CTDSP1, CYP2C8, CYP2C9, CYP2D6, CYP2E1, CYP4A11, CYP4F3, CYP8B1, DNM2, DPYS, EPHX1, F11, F12,
F13B, F2, F5, F7, F9, FGA, FGB, FGG, FGL1, FMO3, FMO5, FTCD, FURIN, G6PC1, GAA, GAK, GCKR, GJB1, GLUD1, GLYCTK, GRINA, GYS2, H6PD, HAO1, HAO2,
HGD, HGFAC, HNF4A, HP, HPD, HPN, HPR, HPX, HRG, HSD17B6, HYAL1, INF2, INHBC, ITIH1, ITIH2, ITIH3, ITIH4, KNG1, LDHD, LRG1, LRP10, LRP5, MAN2C1, MAOB, MAT1A,
MBL2, MGAT4B, MGRN1, MINK1, MLXIPL, MOGS, MST1, MST1P2, MTND4P20, NR1H4, NR1I2, NUCB1, OAF, OGFR, ORM1, ORM2, OTC, PAH, PC, PCK2, PCSK6, PCYT2, PLG, PLGLB2, PNPLA6,
PON1, POR, PPP6R2, PROC, PRODH2, RP4-608O15.3, RP5-966M1.6, RXRA, SAA4, SDS, SEC16B, SELENOP, SEMA4G, SERPINA1, SERPINA11, SERPINA4, SERPINA5, SERPINA7, SERPINC1, SERPIND1, SERPINF2, SLC12A4, SLC22A1, SLC22A7, SLC25A47,
SLC26A1, SLC2A2, SLC38A10, SLC38A3, SLC66A2, SLCO1B1, SLCO2B1, SNTB1, TAOK2, TDO2, TF, TMBIM1, TMEM127, TMEM259, TMEM63B, TMPRSS6, TMT1A, TPCN1, UGT1A4, UGT2B10, UGT2B4, UGT2B7, UROC1, VTN, ZSWIM8
